Organism: Homo sapiens
Source: ChEA3 tissue library, innate immunity
Content: genes co-expressed with the factor in samples of this tissue

Co-expressed genes (300):
FANCM, TSTD3P, SLC25A38, LGR6, GTF3C2, IVD, ZNF417, PEX3, CALHM1, VPS45, C17orf100, COG2, GOT2P3, AC133965.1, TGDS, AMD1P3, SPICE1, MYCBP, GMCL1, PRUNE1, PBOV1, ZFAND1, TSEN15, DUS4L, DHODH,
NARS2, AL355480.4, AC004453.8, LRRFIP1P1, LTN1, MRPL19, ZNF737, AC007881.4, MRPS27, CPNE3, SRBD1, RPL29P33, AC010412.1, AC022405.1, SUPT20H, RBL1, MRPS31P4, RAD1, AC023491.2, FAM32BP, MCCC1, LDAH, ZNF816, SRP54-AS1, SSR1,
AASDH, ARHGEF38, VCF1, GNL3L, ERI2, ZNF180, SPOP, KIF20B, CCDC138, GMPS, TRUB1, METTL25, ATE1, RFC3, VANGL1, NUP43, ZNF569, BAG5, CRYZP1, CDKAL1, PIAS1, ADD3, MPHOSPH9, PPAT, ZNF543,
RMI1, FAM217B, RBBP4, LEAP2, SKP2, MARS2, HIF1AN, POC5, ATAD2B, ANAPC5, POLH, HEATR5B, BICDL2, TP53, RNF6, SPINK2, POLE3, TAF9BP1, KLHL8, WDR12, ASF1A, SLC38A1, ZC3HAV1L, TMED2, GPR52,
NCBP1, CENPC, RBMX, SLC29A2, ZNF610, NFATC3, UPF3AP3, CASP8AP2, RP11-492D6.3, RP11-631M21.7, H4C16, SMIM14, THOC3, AQR, TRMT2B, NAPEPLD, ZNF551, PPIL3, MTMR12, MRI1, PIK3R4, CRYBG3, PTPN4, CYP4F32P, NOA1,
KDM5A, INTS8, AC016734.2, KICS2, RP11-619A10.1, RP11-114F3.5, NARS1, TRMT13, FANCF, DNA2, RAD51B, HNRNPK, SMG1P5, OR1AB1P, HNF1A, DPY19L1P2, CEP128, MSH6, HAT1, RPA1, IQCB1, RP11-39E3.4, ABHD10, DBR1, RPAP3,
SPDYE21, ABCD2, CH507-152C13.4, COPS5, B3GALNT1P1, RP11-177A2.5, ATP5MFP6, ZNF280D, NDUFA3P1, RP11-449H3.3, IQCC, SFTPA2, CTD-2017C7.3, RP11-330C7.3, RP3-405J10.5, TSNAX, EXTL1, ZNF252P, COG6, MYRFL, RP11-8P13.1, TERF1P5, ZBTB33, RP11-382B18.3, INTS4,
AC068724.1, RPL7P25, CYP2W1, KIAA1143, TLR10, SP3, DBT, H4C10P, ZNF93, AC008264.4, ZNF623, NDUFAF4P4, FAM170A, DCLRE1A, MAGEA9B, LRIT2, ZNF100, AC066692.3, ORC3, PWWP2A, ZNF254, GSTCD, RP1-131F15.2, ALG1L3P, KB-1205A7.1,
TTLL6, KCNK12, CENPCP1, CTC-457E21.4, MRPL3, RP11-578F21.1, KYAT3, RP11-972P1.8, AC004941.5, AIFM1P1, RP5-1106H14.1, RP11-795A2.3, RP11-795A2.2, CCDC18, MYBPC1, RP4-800O15.3, HMGB3P22, NHLRC2, CREB1, ZNF217, RBM41, SLC10A7, CMTR2, RP11-293B20.2, MAD2L1,
GNPDA2, SLC25A15P5, MIS18BP1, RP11-203I2.2, VRK1, TUBGCP4, UBA52P5, NTAN1P2, GPN1, SHCBP1L, MAPRE2, FARS2, GTSF1, B3GALNT2, RPL18P10, KDM1B, APOF, VPS35, RP11-176H8.3, GREP1, TMEM156, TMED8, C9orf85, AC243687.1, TPI1P3,
PRIM2, C11orf65, ARHGEF6, ELOCP19, OTUD6B, ZNF304, BLTP3B, TBC1D31, DCAF7, EIF2S3, SIKE1, SSX2IP, RPAP1, RP11-252A24.2, DDX20, YWHAEP7, SMIM18, KLHL20, EXOSC5, AK2, RSPRY1, RP11-1415C14.3, DCLRE1C, HNRNPA1P64, CTB-133G6.1,
STAM2, UCHL5, UBE2G1, FCRLA, GABPA, ZNF649, SUDS3, SACM1L, PRKD3, LNPEP, WDR41, RP5-1021I20.4, MRPL30P1, FMO6P, POGLUT2, CHRNA5, RPL7P26, GTPBP8, CYP4F60P, ACTL6A, GAPDHP62, MRS2, CCSAP, PDCD5P2, TANGO6

Transcription factor: ZNF718 (zinc finger protein 718)
